Organism: Homo sapiens
Source: Harmonizome dataset GeneRIF Biological Term Annotations
Set type: biological term
Association: gene-biological term associations from literature-supported statements describing functions of genes
Measurement: association by literature curation

Genes (7):
- COMT (catechol-O-methyltransferase)
- GSTM1 (glutathione S-transferase mu 1)
- GSTP1 (glutathione S-transferase pi 1)
- GSTT1 (glutathione S-transferase theta 1)
- LRP2 (LDL receptor related protein 2)
- NR4A2 (nuclear receptor subfamily 4 group A member 2)
- TPMT (thiopurine S-methyltransferase)

Set: ototoxicity
